Organism: Homo sapiens
Source: Harmonizome dataset HPO Gene-Disease Associations
Set type: phenotype
Association: gene-phenotype associations by mapping disease genes to disease phenotypes
Measurement: association by data aggregation

Genes (65):
AAAS, AARS1, ABCA1, AIFM1, APTX, ATL1, ATL3, BAG3, BRAF, CCT5, COASY, CTDP1, DARS2, DDHD1, DNM2, DYNC1H1, ELOVL5, FGF14, FIG4, GAN, GDAP1, GJB1, GJC2, GNB4, HINT1,
HK1, HSPB1, HSPB8, IGHMBP2, INF2, KCNJ10, KIF1A, KIF1B, KRAS, LMNA, LRSAM1, MFN2, MOCS1, MOCS2, MPZ, MTRFR, NAGA, NDRG1, NEFL, POLG, PRICKLE1, RAB7A, RETREG1, SEPTIN9, SERPING1,
SETX, SH3TC2, SLC12A6, SLC25A19, SPTLC1, TDP1, TREM2, TRIM2, TRPV4, TTR, TUBB3, TWNK, TYROBP, YARS1, ZFYVE26

Set: peripheral axonal degeneration
Progressive deterioration of peripheral axons. (Human Phenotype Ontology, HP_0000764)
Link: http://compbio.charite.de/hpoweb/showterm?id=HP:0000764
